# regulation of aerobic respiration (GO:1903715)

Organism: Rattus norvegicus
Source: miEAA, GO Annotations indirect mature

microRNAs (7):
- rno-miR-145-5p
- rno-miR-15b-5p
- rno-miR-16-5p
- rno-miR-195-5p
- rno-miR-206-3p
- rno-miR-214-3p
- rno-miR-433-3p
